Organism: Arabidopsis thaliana
Source: AGRIS AtRegNet (part 1 of 5)

DAP-seq targets, PMID 27203113 (11856):
CIPK23, AT1G52840, SDG16, AT5G05180, AT3G50350, AT2G28200, TRM13, CYP716A1, AT3G30300, 3xHMG-box2, AT4G29654, AT1G36510, AT5G11910, AT1G57720, RIC10, TPS11, AT3G60490, AT5G01250, LCR46, NAM, AT4G26940, RIP1, AT1G68160, AT1G49260, PHO1;H1,
AT3G42980, AT5G37740, cdc2cAt, AT3G27350, AT4G00600, TAS1A, AT4G03290, AT3G01345, AT5G35960, AT1G65907, AT1G71430, PRP40B, AT3G13594, AT3G27410, AT4G35610, ENODL4, AT1G44641, ACT7, AT4G03816, Hop1, UBQ1, AT3G42474, AGO9, GRIK1, AT1G43997,
AT5G35995, AT2G42365, AT1G75000, XTH3, SLY2, AT5G28463, AT2G45220, SYP71, DCL2, AT1G80745, AT1G07135, AT5G25420, MENG, AT5G11940, TOPP8, HAF01, AT1G60130, AT3G18777, AT1G50470, AT1G65810, AT5G39980, AT3G16350, IAA8, AT1G69510, SDH4,
AT5G61620, AT1G47450, AT4G19940, AT5G39120, WRKY29, MCM6, AT1G21020, SNRK2.3, AT3G27809, PI4K GAMMA 7, AT2G39870, AT4G18465, AT5G38700, AT2G40240, MYB4, scpl29, MKK3, AT2G26970, AT5G02890, RPS5A, AT3G23170, KAN, AIL6, LCR25, AT5G25210,
AT3G57950, TRB1, AT3G03770, AT2G39000, AT1G78720, GPP1, ZIP12, IRX9-L, AT4G34065, SLO2, AT4G33810, AT5G30495, AT3G52740, AT1G55535, AT1G23052, MIM, AT1G72160, ERD6, AT5G28515, IPT2, AT1G60200, SAR1, ECT9, TUB1, AT1G28850,
AT5G06130, AT4G14730, AT4G29780, AT5G52890, AT1G33090, RFR1, AT2G23950, HA8, RALFL28, RAP2.2, AT5G13655, AT2G15610, WAVE5, AGP5, AT3G12915, AT4G21363, AT1G21050, AT5G25615, AT1G76510, AT5G46890, LOG3, AT5G61660, AT3G23760, AT5G28010, AT5G03330,
AT3G28321, AT5G35802, AT5G22040, FAF2, AT5G28740, AT1G32860, AT1G25550, RTFL16, AT2G23834, MYB68, AT2G10253, AT2G02840, ckl3, AT3G49520, AT5G27885, AT1G62410, SADHU1-3, AT1G61740, AT1G30920, AT5G22870, AT3G45430, AT2G34270, AT1G75760, AT4G08170, AT4G27130,
AT3G06530, AT5G23510, AST56, AT1G63010, AT3G07840, AT4G05340, AT3G28710, NCED3, AT3G29639, AT2G02260, SUVR2, BG5, AT5G50780, ML3, AT5G38550, AT1G36140, AT1G36420, MYB87, AT3G30839, AT4G17660, AT5G42500, AT1G23037, ERF12, XTH2, BBX12,
AT1G07940, AT5G26130, CLE5, AT4G25620, AT1G58400, MIOX1, ABCD2, AT5G16700, AT4G16920, AT5G01660, AT5G22150, ACS5, ALDH5F1, IDL4, AT5G26250, AT2G01023, AT3G54240, AT3G45540, LBD37, CAT1, AT1G40099, SWEET13, AT4G10201, MUB2, AT5G46160,
CDS4, AT3G62988, AT3G07565, CYP94D2, MYB115, PYL7, AT3G04855, AT3G59110, AT3G33151, MUM2, PHO1, AT4G36430, AT4G09470, AT1G80800, UGP3, AT1G58070, AT5G46710, AT3G33575, AT5G28929, AT1G26410, WLIM2a, AT1G66180, MRE11, AT4G00390, AT4G21215,
AT3G42820, UGT73C7, AT1G50970, AT4G33670, HCF164, AT2G05970, RFC1, AT5G25300, AT4G06522, AT5G50140, NET1A, HB34, AT3G29642, AT4G08336, SRS5, MSBP1, CER2, AT5G46170, ATSPS4F, AT1G60590, AT2G34330, AT1G28120, AT2G04845, AT5G42410, STZ,
CSLA10, BRK1, AT3G30110, AT5G34930, AT3G44326, AT2G39020, AT2G30380, AT1G12800, AT2G22482, MEE53, HTA6, FER2, AT3G44205, PSAL, AILP1, AT1G70130, AT5G50361, AT5G66010, WOX14, AT2G40200, SNRK2-8, MBD12, AT1G58060, MIR847, AT5G41550,
HMGB2, PDC2, CAX1, AT5G57625, AP19, AT4G12170, AT1G35900, CDKE;1, PMDH1, AT1G53625, SDN3, AT5G65880, AT4G22860, OPT8, AT5G14150, AT3G48650, AT1G54840, HAM2, AT5G65220, ICS2, WOX7, AT4G33080, AT2G22750, AT4G23030, AT1G33780,
ADSS, AT3G10200, AT1G34240, LCR82, AT1G50570, AT3G51560, AT4G03940, AT1G68140, SCRL5, BAM7, AT5G37520, AT4G29120, GH9B9, AT5G02210, IGMT1, AT3G61370, CHX16, KEG, AT5G20840, AT2G34450, SBT3.5, AT3G59620, AT5G35356, AT2G02410, IQD13,
AT1G03440, AT2G18180, LOV1, AT3G42380, AT1G08160, HAT22, AT3G54910, AT1G29195, AT1G57810, AT3G19440, CYP71B19, SPA4, AT2G06910, AT3G62560, AT1G71015, RVE1, TT4, NADP-ME2, AT1G45063, AT4G28650, AT3G25810, AT3G49980, AT3G62110, AT1G69890, AT1G40083,
AT1G30280, AT3G27321, AT3G15260, AT5G40320, EXPA19, AT1G35840, SAG29, CLO4, AT3G29037, DEG4, AT3G21690, AT5G16890, AT1G06500, ACR10, FAB1B, AT3G24870, AT2G11690, MRL7-L, SHY2, AT1G62510, ATDOF4.2, IPT1, G18E, AT2G15580, CYP71B26,
AT1G02420, AT3G42155, AT5G52730, AT3G43880, AT2G03460, AT5G38000, AT5G27760, LCR47, emb2076, ARA-2, AT3G30183, AT1G66930, LCR10, AT3G19323, AT5G18310, NP3, RPP27, CYP94B3, SPDS2, AT3G10770, NEET, FUS5, SQE2, AGO10, AT2G17680,
AT2G33630, AT1G59535, AT1G20795, AT1G13190, AT1G05835, ULP1D, AT2G10970, AT4G14135, AT3G61900, AT3G42656, AT1G67900, UPL1, CCT, PSY1, AT3G23860, HDG8, TPX1, CML23, AT2G04810, AT1G44130, AT2G46620, RHD3, AT4G04635, CIPK7, AT4G38860,
AT4G16880, AT3G05220, AT3G59750, AT5G54045, AT4G00895, MYB122, AT5G48310, nPAP, APR1, CYP705A12, CLH2, HB22, AT2G11345, AT2G02670, AT5G13830, AT5G10150, AT5G43460, AT1G36200, BSK11, AT4G37250, AT1G12670, AT1G07615, AT3G45673, AT1G67750, PP5.2,
MMZ2, AT2G17723, UBC17, AT1G48640, AT4G20210, AT1G52470, AT3G27835, OFP7, KCO3, AT2G19410, AT1G02816, AT3G48970, AT1G49050, AT4G27700, AT5G27880, AT2G41050, AT3G30281, AT1G42110, AT3G58600, AT2G09960, AT5G05025, AT2G34280, NIP3;1, AT5G38600, AT1G73630,
MMZ1, AT4G10695, AT1G50020, AT5G63290, MAP70-1, AT1G26580, AT5G56480, AT4G21640, SHD, AT4G26230, AT4G04940, LIS, AT2G03915, AT4G13215, AT1G43781, AT4G36590, PCFS4, AT4G18810, AT3G47240, AT3G15290, FYD, CYP96A14P, MET1, GUT15, AT5G04020,
MOS4, MKK10, AT1G50870, AT3G23270, RING, GRF1, HSP1, AT3G56891, AT1G11175, AT4G06600, AT1G54430, AT1G23350, AT5G22730, AT1G05250, AT1G30320, AT4G08151, CYP71B38, AT5G25102, MIR156e, CCR3, AT4G39925, ARL2, STOP1, AT1G50140, AT1G36030,
AT2G26130, AT1G26300, AT1G21630, AT5G08520, AT1G18360, AT4G34560, AT2G27200, AT2G46550, AT1G29810, SKS6, AT3G21670, AT4G16748, AT5G24915, FEI2, AT4G32160, AT4G14460, AT3G44935, AT4G09760, AT1G74360, AT4G30072, EMB2820, AT1G29720, AT5G53240, AT2G05330, AT1G77280,
AT4G18650, AT3G24513, AT5G37072, ABCA12, AT1G35120, AT1G73210, ADF3, LECRKA4.2, AT3G20370, KAN3, DMS11, AT2G19360, BGLU24, KCO5, AT2G24470, AGL23, AT3G27425, GLIP2, TPPF, HMGB3, AT1G36050, UGT84A2, AT4G13970, AT1G48690, AT5G63350,
AT2G28080, AT2G15045, AT5G19250, APT2, AT1G72270, AT2G03932, AT2G43530, PAE1, AT2G22620, LOL1, AT1G23100, AT5G26290, AT5G01215, AT5G39110, AT5G60380, AT5G16070, AT4G34330, AT5G35425, CBP60G, AT5G22590, AT3G26610, AT4G08330, AT3G46470, SBT1.3, ETR1,
EMB3142, EDA18, AT2G16881, AT4G23860, AT3G32035, ABCG25, AT1G63950, AT1G35365, AT4G37080, AT3G28800, AT4G30050, AT5G55650, AT2G21520, AT1G28304, AT1G35920, EMB3103, AT3G32980, AT3G26750, AT5G22960, AT2G17460, RH36, AT1G25422, GH9B12, AT2G47870, VIM5,
PRXCA, LCR29, PID2, AT5G35180, AT5G49015, RS41, AT3G49480, bZIP42, ELI3-2, AT3G61290, XCP2, AT1G66800, AAT1, AT5G35240, AT5G40800, AT4G07944, AT2G21210, FLS1, PBL1, AT4G35910, AT3G30742, AT4G08094, LUP5, STRS1, AT2G14910,
SNRK2.9, AT1G34640, ACA2, AT3G31420, AT4G29990, AT2G28480, TEM1, AT5G24040, AT5G51795, FUR1, AT4G12545, AT5G43390, scpl35, AT2G15765, WOX2, ABCG20, AT1G76210, UGT73C1, AT5G38960, AT1G44810, AT3G59710, ZIP5, AG, RNR1, OVA6,
AT3G50337, AT1G79630, RS31a, AT1G11925, APT4, NPR1, AT1G32030, AT2G30160, TMN6, DREB2C, ERF-1, CYCA2;1, AT2G04080, ATSYTF, AT5G49640, AT5G45450, AT5G35890, AT4G12050, AT2G35080, MYB78, AT1G58007, HB-1, AT5G43550, AT1G66760, AT4G39280,
AT5G50111, AOC4, ECS1, AT1G72190, HPL1, AT1G67480, AT1G21530, AT3G16580, CBL2, AT3G14320, AT3G28715, PUB9, AT3G46720, AT2G46900, AT2G38630, AO1, KLCR1, AT5G50370, AT4G15740, AT3G42430, OZS1, AT5G59480, AT1G59630, AT3G43580, ERF15,
SWEET12, AT1G77520, GLR2.9, AT2G43371, AT3G16660, AT1G04970, DEL2, AT1G03290, AT3G61490, AT4G15860, GLP6, AT5G57120, AT4G28397, AT5G34870, AT5G32925, RMA1, NDA2, AT5G49215, AT2G07212, IDD16, HMG1, cwINV6, MYB12, AT4G16230, CYCP4;1,
TRM27, AT2G37020, MYB88, ABA3, AT3G16180, AT3G20362, AT5G54130, XTH31, KDR, WIH1, AT1G48100, CAM4, AT5G57200, AAC1, AT2G19440, IBS1, AT3G57780, AT2G13140, AT5G05840, AT5G60966, HB53, AT5G27845, PAR1, AT3G47020, AT5G23830,
AT3G07522, AT3G48950, AT3G14240, AT1G56423, AT3G46260, AT3G13240, LCR84, CIPK5, MYB3R-3, AT1G33700, AT4G04316, SERPIN1, AT1G75600, UBP18, NAC096, AT1G09310, FPF1, AT5G23490, AT5G28860, AT3G05500, AT3G58390, AT5G18230, ATCSLB05, AT1G52600, AT3G48460,
AtPOT1a, AT3G44262, AT5G21090, CYP76C2, AT5G44730, AT4G21240, AT2G05690, AT2G15930, AT5G41580, AT2G41250, AT3G10015, AT1G44094, AT3G30803, AT1G16960, CDC27a, AT1G65385, AT5G50020, AT3G28940, AT5G35111, AT3G22968, CPK19, AT5G42223, MIR447b, PLC4, AT1G67190,
MEE55, NSH3, EDL3, AT1G76440, AT3G04903, AT2G33300, AT3G49030, AT4G36460, AT1G02370, AT3G16040, MAP18, PGSIP3, AT2G18670, AT1G68810, AT5G05370, AT2G14950, CAX4, AT1G35420, AT3G43835, AT1G35550, EULS3, AT4G05071, AT2G22905, AT5G25240, AT1G20790,
AT4G13990, AT1G28305, ASY1, AT5G41614, AT5G18600, AT1G12460, AT2G36724, LCR16, AT1G17545, AT4G17690, AT4G09890, AT3G21710, AT2G10226, AT4G04632, HB23, FLA18, AT1G68330, AT2G04860, ATML1, AT4G31330, AT1G62214, ABCG12, AT4G00238, AT1G52330, AT2G37290,
AT1G66620, AT4G00225, AT5G58810, C4H, AT1G51440, OVA4, AT1G58643, AT4G15755, AT5G39581, AT4G15590, APT3, AT4G03630, AT3G27999, AT4G12490, NRT2.2, AT1G36090, AT3G23470, AT4G09644, AT3G08030, AT1G68670, AT5G34925, RAPTOR1, AT2G40765, HYD1, MYB70,
AT3G13000, AT2G29060, AT2G05760, HMA3, AT2G37600, BRL3, AT5G42720, EMB1968, AT1G63740, BCAT-1, AT5G47920, AT3G56350, XTH33, MAPKKK9, AT1G52860, MYB72, UGP1, AT1G65483, AT5G50060, IAA19, AT2G43270, ACD6, AT3G23850, NATA1, BIR1,
AT1G73130, AT2G12475, AT4G04614, AT3G45080, AT2G32470, AT4G08680, AT1G50660, AT1G60110, AT1G73570, AT5G45660, AT3G32360, AT4G18530, NAC047, AT3G46430, DYW1, AT5G15140, AT1G48230, AT1G70518, IAA14, AT1G05575, NCED4, GAD4, XIC, AT4G16190, OTP84,
AT3G15090, AT5G49448, AT1G75460, AT4G36560, AT5G40600, AT4G37860, MIR833a, AT1G49700, CYP77A9, OFP17, AT5G11620, AT3G21650, AT5G24080, LCR8, PAO5, RPS2, AT5G57567, AT5G37860, CXIP2, LCR63, JAZ1, AT5G34431, CYP71B14, AT3G28700, AT5G48490,
STS, AT1G27420, AT2G05670, AT1G21440, GLL22, TIL1, AT4G08220, AT4G21620, AT1G48750, AT3G50490, AT1G70650, AT4G09647, ERMO2, MIR426, AT5G07040, PAPP2C, AT1G43667, AT4G04957, AT5G37970, AT5G37030, AT5G48480, AT5G25950, PnsL4, UAP56a, AT4G07820,
AT4G15670, AT4G30650, AT3G21100, MIRO1, AT1G64355, AT4G04077, BOR1, AT1G04720, HCF106, 5-FCL, UMAMIT47, AT5G44540, GAPCP-1, LSH4, AT1G06790, NF-YC7, AT1G42650, AT5G19175, AT3G49150, AT1G09550, AT3G54250, MIR156f, AT5G59990, QQS, AT2G28020,
SUS1, AT5G40605, ABCG3, HA11, NRT1.6, AT1G72700, AT2G11410, AT1G34220, AT1G48440, STP6, ABCG43, EXO70H5, AT1G52170, THIC, AT1G11572, AT5G54300, AT4G14360, LTP2, PUM15, AT3G42660, AT1G54575, SP1L4, AT5G24990, PIP2;5, AT4G23432,
AT5G52140, AT2G12340, AT4G16550, LTP5, FUM2, AT5G59190, AT4G31895, PGSIP8, AT4G15630, CRF4, AT5G28468, AT5G54530, AT3G58193, AT4G28775, AT1G78915, ARP8, AT5G55875, BSK5, AT1G47470, GBF1, SKP2B, AT1G11170, AT2G09820, AT3G45275, UGP2,
AT3G42806, AT2G04046, AT1G63370, EM1, GSTF10, AT1G50160, AT4G01000, AT2G38410, AT1G29670, AT1G73940, AT2G15240, AT1G31900, RCA, MLP168, MIR393a, AT5G37990, AT3G17230, AT4G37850, AT3G06880, AT3G51120, AT3G25120, AT2G11640, AT2G18480, AGL6, GSK1,
AT4G39600, AT5G62110, AT2G05084, AT1G57590, AT1G35780, AT1G35700, ATB' DELTA, AT2G13450, AT5G59305, AT5G16040, RIP3, AT2G04100, AT1G50620, AT4G08380, EME1A, AT5G27889, SOL1, AT5G44572, AT5G15060, NIK2, GH9C3, TCP14, AT1G67640, BRG2, UPB1,
AT3G11880, AT2G19120, AT1G36925, SPL2, IRT1, AT4G15270, AT4G17900, PGAZAT, AT2G03330, VRN1, GATL2, AT5G09710, AT2G44798, AT4G26485, AT5G41590, AT2G05270, AT4G06619, AT3G21680, AT3G42182, AT1G28591, AT5G52975, AT3G29784, AT3G30345, AT4G21445, AT2G26470,
AT1G76270, AT5G27345, SCRL7, DHNAT2, AT1G10747, LCR35, AT1G65150, AT3G30250, LAX2, SBE2.1, UGT78D3, AT3G42722, MIR172d, AT3G31980, CYCA3;1, AT2G20605, YSL4, ATMAP4K ALPHA1, PLC1, VDAC1, AT3G23480, emb1796, AT2G27310, AT1G58420, CLT3,
UGT84A4, MIR169n, BGLU10, AT3G31380, CXXS1, LOG8, AT4G28920, AT4G26390, CYP705A32, AT3G20030, AT3G17710, AT3G13270, AT4G14548, AT5G12060, AT1G06710, AT2G13463, AT1G62270, AT1G27570, CYP706A6, AT1G28140, ARR7, AT2G14590, CLE4, AT5G40020, AT3G29772,
AT1G67010, AT1G21835, POK1, AT4G31830, NF-YA10, AT2G16580, AGT3, AT3G17155, AT5G02930, AT1G36300, AT5G22490, AT1G44740, AT1G08120, AT1G49840, AT2G17055, GRF6, AT1G01073, AT5G17190, AT3G13610, CLPP5, HS1, AT1G35250, APRL4, MYB95, eIF6A,
ETR2, AT1G71710, SHV2, AT4G29200, AT3G30216, AT1G07920, AT1G52350, AT4G14720, PBB2, AT4G32924, AT5G34854, GLR2.2, AT1G60890, AT1G57840, AT2G28790, AT1G12244, XYL1, CP29, AT5G50070, BAP1, AMY1, AT1G31540, LEA3, AT2G45685, AT3G11395,
AT5G46580, AT3G14517, AT2G40745, AT3G13020, TBL20, NIP4;1, CYTC-2, AT1G08985, GLIP1, AT1G71450, WAVE2, AT3G14960, AT4G38052, AGL12, AT3G28200, AT4G05500, LCR30, AT1G22330, AT3G29152, ABCC15, LHCB2.1, AT3G54190, PAD2, CIPK25, AT4G27610,
BBX13, PSL4, SUC2, AT1G29700, AT4G16444, AGL53, AT5G12400, AT5G23400, CPK32, AT4G08333, AT5G64690, SBT4.12, AT1G31130, AT1G20920, AT5G54865, ATERDJ2A, XBAT34, AT5G17470, SPL7, AT1G07270, OFP1, NF-YB4, PUP11, AT4G29680, MLP-300B,
CRF7, LFY, AT2G05020, GulLO6, AT3G46370, AT1G36936, RAD50, AT2G27505, AT5G21130, AT1G61030, ROC3, AT4G14230, AT4G16040, AT5G32619, AT4G29450, AT4G01671, CIPK21, AT1G20740, AT1G65950, AT1G47930, iPGAM1, AT1G47317, OWL1, AT1G20735, PHT4;3,
AT1G14940, SUS4, AT1G47830, AT4G25900, PEX5, AT3G62320, RPS6, FEI1, AT3G17998, AT4G06611, AT1G23460, AT5G15000, AT2G36690, XTH9, ACR1, AT2G03470, AT5G20000, AT1G43765, PLT2, AT1G78476, XPB1, AT3G60470, AT5G39540, TIM44-2, AT2G03650,
AT3G17530, AT4G24644, AT4G06636, GSH1, AT5G09490, AT4G37810, AT4G22400, NRPB3, AT5G26717, SUVH9, AGD13, AT5G48110, NF-YA2, AT1G61830, AT3G62080, JAG, AT2G13470, BZIP25, AT4G09190, AT2G32840, AT3G30685, BGLU31, EMB1241, AT2G05540, NF-YC5,
AT5G28295, ATI1, AT1G33870, IVD, SWEET11, AT1G26090, AT4G29930, RCAR3, AT1G71360, NRPB7, 5PTASE11, AT1G66290, GRXS13, LBD18, AT1G27540, AT3G45285, APL4, AT1G69030, AT5G38910, AT4G37420, FIP1, AT5G54790, AT2G34360, STP1, AT5G59020,
NAI1, AT2G39260, AT4G08820, AT2G06555, NEK6, ETP2, AT1G34100, WRKY39, TADA, NAC3, PIRL4, AT4G26020, ARF23, OPT1, AT5G19750, AT1G80620, CHR18, AT5G48655, AT1G73700, AT1G34280, AT4G03580, AT1G72900, CDC48C, AT3G03370, CYP94C1,
AT1G61490, AT3G01322, AT5G06380, XBAT32, AT3G44006, AT3G22530, AT1G30470, SESA1, AT4G22785, AT5G07760, SEC15B, AT2G11235, AT1G30740, AT2G41830, IKU1, LOX1, AT3G30690, AT3G14475, AT3G49610, AT3G48195, VPS24.2, AT5G33415, XIF, BZIP24, FBW2,
AT1G62130, AT4G11270, VHA-E2, CRCK3, AT2G41745, VGD1, HSFA8, AT5G28535, PAA1, AT1G21490, AGP12, AT2G42700, AT1G66460, AT1G51200, AT5G39245, CPN20, AT5G24370, AT1G24210, AT2G26940, AT2G12660, MIF2, KCS6, GPAT3, AT1G37120, SAR2,
AT4G08028, AT5G02530, AT1G33370, AT4G13590, AT3G28530, AT5G11130, MIF1, AT4G20365, AT4G17616, AT4G34540, AT4G23730, AT2G20330, AT1G01310, AT3G43583, AT5G50012, AT1G05410, AT5G38710, SERK4, ACD32.1, AT5G07580, XRCC2, FTRA2, JRG21, AT5G42190, AT5G06030,
MIR858a, AT5G53770, AR781, BRCC36A, AT5G14370, AT1G34320, AT5G27530, AT4G28550, AT4G04100, AT5G10210, EXL4, AT3G07690, AT3G05160, AT1G07970, AT3G14060, AT4G31270, AT1G62950, AT3G59630, TUA5, AT5G60000, ATHM3, LPAT4, AT4G08570, AT4G37553, AT3G01940,
AT5G64343, AT2G29320, SHR, GME, AT4G01505, VAD1, AT5G32471, AT4G36510, CYP705A33, FH19, AT3G47295, MAP1D, SFP2, AT1G72210, AT4G26410, TRH1, NUDX19, TET3, AT2G19310, FIB4, AT5G51650, AT2G24350, GSTU27, AT3G27600, ESE3,
AT5G23155, SYN3, UPL5, J8, ACR4, AT1G76570, WRKY11, AGAL1, AT1G32190, ABCC8, EMB1895, AT5G62580, AT2G42990, AT5G57330, AT3G43360, AT5G18420, AT1G50954, AT3G23910, scpl25, AT2G23440, AT1G74510, AT5G45030, BRD4, AT4G22580, AT5G19810,
PTAC17, AT2G11522, ATHB54, AT3G43832, AT3G29796, AT3G26510, AT4G06748, AT3G13225, HDG3, TRN2, BPEp, PIP2;8, AT1G62610, CYP71B20, KUOX1, RECA3, AT3G49160, MIA40, PME38, AT2G11670, NAC001, AT4G12930, AT2G14840, AT4G22790, PIN1,
BZIP60, AT4G02170, HST, AT4G17085, PAP7, AT5G61710, AT3G46186, ADS1, BUD2, AT5G36300, ZIP1, ACX1, ML1, ADC1, UGT85A7, TAG1, AT2G19390, AT1G69580, SEP2, AT5G62730, AT4G10220, CDPK19, PDE329, AT2G01818, AT4G09462,
AT4G08874, AT4G11540, CRK19, AT4G14020, AT5G14700, AT1G15620, AT2G05960, AT5G26731, AT3G57120, ATBFRUCT1, AT5G26300, AT5G54030, AT4G08200, YUC5, NPU, AT1G56385, PDK, TUB9, CRF11, AT4G12950, AT5G25170, UBC35, UBP19, PEX22, AT3G15450,
TPPI, AT1G75900, AGP21, GLR2.5, AT1G26130, AT2G25720, MEE39, AGL66, AT5G42310, AT2G04115, AT3G45570, AT4G11642, AT2G22060, AT5G66820, UBP20, UGT85A1, AT1G13605, AT3G62380, AT3G30390, AT4G16180, AT3G06770, GA2OX6, AT1G66710, AT5G35280, PMT2,
MGT5, AT3G25400, AT3G60286, AT1G54850, AT1G21990, AT4G13000, AS2, AT2G42150, AT4G08395, AT2G41170, AT3G21770, AT3G55170, AT4G13266, AT4G20820, TRM26, AT3G11870, AT4G11770, ARR4, AT3G29105, AT5G66580, AT1G75260, KCO6, AT3G49000, NVL, AT1G42470,
EDA25, AT1G51805, AT5G28065, delta-ADR, ORP2B, AT5G06800, RBP47C, KEU, AT5G40290, AT1G33950, D27, AT2G18240, AT2G20360, AT1G14600, AT2G06290, LPD1, DREB1A, AT2G36970, AT4G10500, SQP2, ZIM, AT4G17718, AT5G23950, AT3G04840, AT4G16580,
AT2G03950, AT5G50170, AT4G26095, AT5G25045, AT2G03380, AT3G42110, AT3G30751, AT5G44860, AT1G75580, AT3G15420, AT4G28690, GA2OX8, AT3G25090, RNS1, AT2G01667, CLPB2, AT1G67328, AGL83, AT3G42622, CGLD27, ZIP8, AT5G50150, AT2G45020, AT2G39500, AT2G14110,
emb2458, AT5G44065, ABF1, WRKY71, PHS1, AT5G58660, AT3G42475, AT3G62510, MSRB6, AT4G36370, AT2G18540, NUDX25, G6PD6, TGG1, DHS, AT5G48320, AT2G42900, AT1G22250, AT2G05160, AT5G35930, NIMIN1, AT5G17840, MLO12, AT1G11362, AT2G06830,
MSH5, VHA-A2, DEAR2, AT5G51740, AT3G59370, POLD4, LBD33, NACA5, CYP96A15, LCR19, AT2G39540, AT1G71470, AT3G50640, ZW18, SPK1, VPS54, AT3G07350, AT2G47200, JLO, EXPA1, AT4G16540, MYB104, SPA3, AT1G68930, AT4G23820,
TMK1, AT3G18291, COL5, LCR37, CYP86A8, AT3G51250, AT2G40650, CPK2, KUP9, CCB4, AT2G10740, AT4G17098, CKX4, AT4G39630, AT3G05460, AT1G05290, APS4, AT1G19830, LigB, AT5G27730, DAR2, AT5G51845, AT1G75150, CYP79C1, AT4G09150,
PAP10, AT1G49790, AT5G45440, IAA5, AIRP2, TOE2, AT5G45290, MFP2, AT5G35610, AT1G72240, AT5G28641, AT5G31412, MAPKKK15, AT3G07550, ERF2, AT5G25410, AT1G19060, AT2G25130, AT4G13060, AT2G17860, AT5G28000, AT3G53990, AT5G16610, MYB2, AT5G28220,
AT1G51900, AT4G10430, AT4G11400, LCR1, RAS1, AT5G44220, AT5G51840, AT5G61940, GSL10, AT1G50340, AT1G04150, AT1G31983, AT3G44940, MES18, RALFL15, AT4G01240, AT2G22760, AT4G22610, GSTT3, AT3G29130, AT4G36925, ZFP5, AT4G16105, AT5G01880, AT5G40460,
GC1, AT3G20200, AT3G02630, UMAMIT25, AT2G15630, TTL2, AT1G62860, AT1G23205, HXK3, AT1G30140, AT3G29110, AT3G59170, AT3G07530, ERF14, AT2G04580, AT3G12040, AT3G47920, AT5G03204, AT1G10900, E1 ALPHA, AT1G48740, KT5, AT4G04495, PXY, SAD2,
IAA33, GLE1, AT2G19870, AT5G45670, FAH1, AT5G01200, AT1G49440, AT1G72690, AT1G77830, PKP-BETA1, AT1G54950, NAS2, AT3G62450, AT3G31970, AT2G16220, ILL1, AT3G11591, GT18, AT3G42148, CIB1, RHA3B, ACR3, HVA22A, AT4G00920, AT4G02005,
AT1G44941, BON3, AT1G49940, AT2G43340, ABCG41, AT1G30845, AT2G07230, MTO1, AT2G13363, AT5G26749, FLA7, AT5G38920, AT1G58265, AT1G50720, DIS2, AT5G63480, AT2G42920, AT2G34700, RABE1c, AT1G22350, AT5G39900, AT3G10116, AT5G63740, ATGA2OX3, AT5G04500,
AT3G44096, AT3G32260, AT1G53635, AT1G49080, AT4G19645, ACD5, RHA1A, ADA2B, AT1G24220, HAG1, AT3G23540, Tic20-V, GCL1, AT4G01860, AT4G08945, GN, AT5G60590, GALS3, WOX4, FAR1, UGT76D1, AT5G51080, AT5G51930, KAT1, Plsp2A,
AT4G34950, AT1G70630, AT3G42445, AT3G54070, OFP10, AT3G05470, AT4G20006, NRPB2, AT3G29800, QWRF7, OFP16, DFL2, PUM2, ELIP1, AT5G51950, AT1G26665, CRU3, RAD51B, MYB3R2, PREP1, AT1G77746, AT2G24696, AT1G29830, AT1G13930, LPPepsilon2,
AT4G35380, AT3G57840, AT5G55660, QQT2, AGP6, BGLU6, AT1G22580, AT2G28400, BBD1, AT1G35040, AT3G53668, AT5G57070, CCR2, AT3G32060, GPT, AT1G66060, AT2G11170, AT3G06670, AT1G24580, AT1G33900, AT5G64120, PGPS2, AT5G24820, AT1G62120, AT5G35918,
ABCB7, CYP78A9, AT1G27900, AT4G06537, AT3G31990, SCRL16, AT4G33145, AT3G49460, EIR1, GSTU26, AT1G14390, PAP5, AT3G19360, TT5, AT3G30380, PEL3, JMJD5, PAP14, CML38, AT3G21130, AT1G03580, AT5G04045, AT1G36060, AT1G08110, AT2G04490,
AT1G33170, AT2G06420, ATE1, AT3G09162, AT3G45230, ATHM2, TPR1, CHL, AT5G46310, GATL7, RNR2A, AT5G66470, AT5G44530, AT2G16592, AT1G55390, AT3G42052, AT5G26630, LCR40, PIP2;4, AT5G16567, AT1G35790, AT1G22230, AT3G04020, AT2G10800, AT2G47500,
AT3G24130, CIPK4, VTI13, AT3G48180, AT1G16000, AT5G12850, AT5G34450, UGT84A3, AT5G54350, AT1G02740, TON1A, NAKR2, STP14, SGT1B, MIR166e, AT2G17110, AT3G15720, SNZ, EXO70A1, PUP15, RUG1, emb1138, AT4G39780, AT5G44005, AT1G04555,
RMF, AT1G53100, OPT3, AT2G03955, EMB2730, AT4G29590, ABCG33, AT4G06639, AT3G57400, AT1G32600, AT1G68260, AT3G54060, PRA1.B2, AT2G44290, MYB30, AT5G24100, LpxB, AT1G15125, AT1G36360, AT5G41530, AT5G50310, JMT, MLO8, AT3G29255, AT5G37145,
AT5G55970, AT2G05090, AT4G04392, MEE32, CEJ1, RCI2B, MAK10, AT4G28703, AT1G47940, AT5G35805, MIR844, AT2G29880, AT2G11820, LAC2, AT1G30945, AT2G03565, AT5G18260, ROT3, AT1G29580, AT3G01860, AT3G60440, AT1G06890, MYB73, SC3, RAC3,
MAMI, AT3G44713, AT1G06700, MSRB9, HMA2, SLO1, AT3G59940, AT3G28400, AT1G21550, AT5G64342, AT5G62210, AP1, AT3G43430, AT3G19663, AT4G16080, AT3G02220, AT3G23390, AT2G46140, AT3G49305, CYP96A9, AT3G56140, WNK2, PDE331, AT1G03150, AT3G17800,
AT2G25760, AT1G66480, UBC11, TXND9, AT5G09620, AT1G65270, AT1G21810, AT5G24070, AT4G08690, A/N-InvC, emb2204, AT1G79120, AT2G19290, NFU4, AT5G46060, AT1G69090, bZIP1, bZIP68, ARC5, AT4G03890, AT2G35742, AT3G30722, AT1G57770, AT2G23450, RSZ21,
DOG1, AT1G76190, AT3G50210, MYBR1, AT4G17850, AT1G34480, AMY3, FTSZ1-1, AT1G76955, BGLU1, GB2, AT2G07020, HRS1, AFP3, AT3G50880, MKS1, AT4G18680, AT4G11180, AT5G35200, AT4G13040, AT1G02080, AT3G54550, AT1G03200, AT4G14695, AT1G45207,
RD28, AT1G60080, AT5G28570, AT2G02835, AT3G57030, BGLU45, AT3G32176, AT3G01961, AT3G51280, CFIM-25, AT3G23171, AT4G32800, AT5G46460, AT3G48550, ATSRL1, AT1G68360, GAD, AT3G58290, ARAC5, ROPGEF6, AT5G02580, BBX18, AT2G05190, AT5G32690, ARFB1A,
EMB2745, PUX1, AT1G20300, AT1G60995, AT2G27260, NYC1, AT5G39380, PUP1, SNF7.2, AT5G63070, CPK17, PRA1.A1, SRF3, MIR159b, PERK2, AT2G25770, AT1G21940, AT5G08060, AT1G43150, AT4G32820, AT3G33572, MYB114, AT5G49780, LPR1, AT5G53960,
LST8-2, AT1G56220, AT5G42232, PDX1.1, AT3G06870, TRM34, CYP78A8, CAB1, AT4G01930, G6PD2, AT2G40480, AT5G26600, DiT2.2, AUR3, HK2, AT5G17795, AT5G40490, AT3G28223, EXPA25, LETM1, MFP1, AT4G08370, AT5G57480, AT4G38900, AT1G53366,
G3Pp1, BGAL10, AT3G13433, XIB, AT5G45640, AT1G13310, AT3G50755, AT3G56200, AT2G10980, AT2G18370, AT4G22980, MOS7, AT5G46645, PAN, AT5G28560, IMPA-8, AT1G45332, CDKB1;2, AT3G27800, AT2G25150, HEMD, XIA, AT4G15390, AT5G44705, AT2G44820,
AT2G13690, AT4G04190, AT3G17050, AT5G38340, AT3G56930, PLA-I{beta]2, EXPA13, AT1G36225, PKL, AT3G20640, AT3G42542, AT3G21140, PLL1, CPK30, AT2G12462, PELPK1, AT3G23880, AGL93, EXPA12, AHA10, AT5G19015, AT1G10350, AT3G05327, AT1G15850, HIPP25

Transcription factor: LHY (AT1G01060)
